Organism: Homo sapiens
Source: ChEA3 tissue library, cervix
Content: genes co-expressed with the factor in samples of this tissue

Co-expressed genes (300):
BNC2, APBB1, DPY19L2, CTTNBP2, BACE1, MAP1B, ADAM12, ZNF853, ETV1, MFAP5, PRUNE2, SSC5D, SHISA4, RPS6KA2, ZNF711, JAM3, MEX3A, DPYSL3, ADAM23, AXIN2, HPSE2, GPRASP2, TUBA1A, TSHZ1, C1QTNF7,
CADPS2, SMARCA1, THY1, SGCD, PLCXD3, CLIC4, NREP, DIP2C, SHISAL1, MEIS3, LRRTM3, ZCCHC24, ATP8B2, ALDH1A1, GRIA3, SNCAIP, FBLN5, MEX3B, CYS1, PRR16, RP11-566K19.5, KCNT2, MSRB3, LOXL1, ST13,
GSTA4, FRZB, ZNF502, SMO, TRO, AMOT, JAZF1, TMEFF2, NR2F2, PCDHB5, LRFN5, LTBP2, GJA1, KLF17P2, PARVA, VIM, PDZRN3, PPFIA2, HTRA1, GPRC5B, NFATC4, AGTR1, ADGRL4, HYDIN2, TRPA1,
TEK, DIXDC1, SLIT2, ZC4H2, TMEM132D, ITGA11, BMERB1, PNMA8B, P3H3, CCDC80, SOX5, SERP2, RSPO1, PURG, MKX, AC011043.1, FIBIN, ROBO2, MEGF10, CYP39A1, SNCA, EPS8, MAP1A, PIWIL4, SCN2A,
ZNF135, LRRTM1, NAP1L3, PLA2R1, NPR2, ITM2C, MEIS1, ZFHX4, PTGFR, TEAD2, MAGED4, NDN, CRYM, TMEFF1, MAGED4B, ZNF521, HSD17B14, COL11A1, RNF144A, RARB, ANKRD35, TRHDE, CDH2, RASL12, SULF1,
CLIP3, NID1, PTPRD, DCHS1, MYLK, SYNPO2, CSDC2, ZEB1, PBXIP1, LCNL1, TMSB15A, CNRIP1, PCDHGA4, PALLD, CALD1, PLPP4, GPRASP1, BEND6, KANK2, SLC2A12, CYP2U1, DCAF12L2, JCAD, HMCN1, FAP,
DTX3, PCDHB4, ZNF454, SALL2, SGIP1, ALDH1A2, LOX, MICAL1, ADGRL2, ZNF532, ASAP3, GSN, DPP4, GNA14, SLC5A9, EVA1B, IL33, KLHDC8B, METTL24, FNDC4, ADGRL3, TIMP2, FGF20, ACSS3, NFIX,
TMEM200C, ANO3, PGM5, NEFM, GOLGA6L5P, PTN, LRCH2, RP11-578F21.10, TRPC3, OLFML3, HDHD2, COL21A1, MOXD1, RAB9B, LRRC17, RCAN2, MAPK10, MFAP4, CD99, CRACD, SNAP91, SEMA3C, ST8SIA2, RECK, HEPH,
TSPAN9, SV2A, TCF21, SEPTIN2, SPOCK1, COPZ2, TTC3P1, ADCY8, STON1, MMP16, TMEM98, ESR1, ABCA9, GLI3, CCDC178, MGP, GREM1, GNG8, PNMA6A, COL14A1, HOXA13, HSPB2-C11orf52, TMEM204, SALL1, CCDC85A,
TMEM252, MTCL3, TMEM150C, TMEM35A, KCNMA1, MAP6, CNTNAP3P1, ANO10, PLPP1, DOK5, RP11-673C5.1, PCDHGA3, CTHRC1, PCDH18, ASTN1, NLGN1, XG, AASS, PCDHB7, PCDHGA12, PKIG, FKBP9, VAT1, CTSO, HHIPL1,
BRINP1, TM6SF2, FYCO1, USP9YP21, HSPB2, CSRNP3, STMN2, ZNF781, KDR, ISLR, HAPLN4, LUM, TULP3, RUNX1T1, SPOCK3, TTLL1, DDAH2, PCDHGA2, CDO1, NYNRIN, FMOD, ANK2, CFH, PAMR1, SPON2,
CCL11, KCND2, EMILIN1, PDGFD, SLC10A4, ARMCX3, PCDHGB4, PKD2, MITF, KCNH8, FAM90A11, MAGEL2, DACT1, CTSK, ZCCHC14, DACH1, POSTN, AKAP19, PCDHGB7, TPST1, SELENOP, PLXDC2, TMEM215, CCDC92, MRAS

Transcription factor: NR2F1 (nuclear receptor subfamily 2 group F member 1)
